PIGT (Homo sapiens): relations recorded in curated interaction databases

PIGT interacts with A2ML1 (BioGRID) [PMID 33961781]; A4GNT (BioGRID) [PMID 33961781]; ADAM33 (BioGRID) [PMID 33961781]; AKAP8 (BioGRID) [PMID 33961781]; AKR1B10 (BioGRID) [PMID 33961781]; ALDH3A1 (BioGRID) [PMID 33961781]; ALOX12B (BioGRID) [PMID 33961781]; ANKRD40 (IntAct/BioGRID) [PMID 28514442, 33961781]; AP1G2 (BioGRID) [PMID 33961781]; ARG1 (BioGRID) [PMID 33961781]; ARL8B (BioGRID) [PMID 33961781]; ARMC8 (IntAct/BioGRID) [PMID 28514442, 33961781]; ASIC4 (BioGRID) [PMID 33961781]; ASPRV1 (BioGRID) [PMID 33961781]; AXDND1 (BioGRID) [PMID 33961781]; B4GAT1 (BioGRID) [PMID 33961781]; BORA (IntAct/BioGRID) [PMID 28514442, 33961781]; BST2 (IntAct/BioGRID) [PMID 30833792]; BTNL2 (BioGRID) [PMID 33961781]; C3 (BioGRID) [PMID 33961781]; C4A (BioGRID) [PMID 33961781]; C9orf78 (BioGRID) [PMID 35241646]; CALML3 (BioGRID) [PMID 33961781]; CALML5 (BioGRID) [PMID 33961781]; CANX (BioGRID) [PMID 35271311].
PIGT interacts with CCDC47 (BioGRID) [PMID 35271311]; CDC42 (BioGRID) [PMID 31871319]; CEP85L (IntAct/BioGRID) [PMID 28514442, 33961781]; CFC1 (BioGRID) [PMID 33961781]; CFTR (IntAct) [PMID 36012204]; CKAP4 (BioGRID) [PMID 33961781]; CLEC2B (BioGRID) [PMID 33961781]; CLEC2D (BioGRID) [PMID 33961781]; CLPP (BioGRID) [PMID 32628020]; CPA4 (BioGRID) [PMID 33961781]; CRYBG1 (BioGRID) [PMID 33961781]; CSTA (BioGRID) [PMID 33961781]; CUL3 (IntAct) [PMID 34591642]; DDRGK1 (BioGRID) [PMID 32807901]; DSC3 (BioGRID) [PMID 33961781]; EEPD1 (BioGRID) [PMID 33961781]; EGFL7 (IntAct/BioGRID) [PMID 28514442, 33961781]; EMC4 (BioGRID) [PMID 27342126]; ENDOU (BioGRID) [PMID 33961781]; EPPK1 (BioGRID) [PMID 33961781]; ERLEC1 (BioGRID) [PMID 26344197]; ESR1 (IntAct/BioGRID) [PMID 31527615]; EVPL (BioGRID) [PMID 33961781]; EYA2 (BioGRID) [PMID 27432908]; FAM136A (IntAct/BioGRID) [PMID 28514442, 33961781].
PIGT interacts with FAM20C (BioGRID) [PMID 32149426]; FBXO2 (BioGRID) [PMID 33961781]; FBXO6 (BioGRID) [PMID 32409323]; FGB (BioGRID) [PMID 33961781]; FGG (BioGRID) [PMID 33961781]; FMOD (BioGRID) [PMID 33961781]; GID4 (IntAct/BioGRID) [PMID 28514442, 33961781]; GID8 (IntAct/BioGRID) [PMID 28514442, 33961781]; GLUL (BioGRID) [PMID 33961781]; GM2A (BioGRID) [PMID 33961781]; GP9 (BioGRID) [PMID 33961781]; GPAA1 (IntAct/BioGRID/HPRD) [PMID 11483512, 12052837, 12802054, 22939629, 28514442, 33961781]; GSDMA (BioGRID) [PMID 33961781]; GSTM3 (BioGRID) [PMID 33961781]; H1-5 (BioGRID) [PMID 33961781]; H2AC21 (BioGRID) [PMID 33961781]; H3-7 (BioGRID) [PMID 33961781]; HAL (BioGRID) [PMID 33961781]; HELZ (IntAct/BioGRID) [PMID 28514442, 33961781]; HLA-C (BioGRID) [PMID 33961781]; HLA-DQA1 (BioGRID) [PMID 33961781]; HMGCS1 (BioGRID) [PMID 33961781]; HMOX1 (BioGRID) [PMID 33961781]; HNF4A (BIND) [PMID 14988562]; HOXC9 (IntAct/BioGRID) [PMID 28514442, 33961781].
PIGT interacts with HS2ST1 (BioGRID) [PMID 33961781]; HSCB (IntAct/BioGRID) [PMID 28380382]; IL1RN (BioGRID) [PMID 33961781]; IL36G (BioGRID) [PMID 33961781]; IL36RN (BioGRID) [PMID 33961781]; IMMP2L (IntAct/BioGRID) [PMID 31617661]; IVL (BioGRID) [PMID 33961781]; JUP (BioGRID) [PMID 33961781]; KLK15 (BioGRID) [PMID 33961781]; KLK2 (BioGRID) [PMID 33961781]; KLK6 (BioGRID) [PMID 33961781]; KLK7 (BioGRID) [PMID 33961781]; LAMB1 (BioGRID) [PMID 33961781]; LDLRAD1 (BioGRID) [PMID 33961781]; LGALS7 (BioGRID) [PMID 33961781]; LGALS7B (BioGRID) [PMID 33961781]; LGALS9 (BioGRID) [PMID 31995728]; LPAR1 (BioGRID) [PMID 33961781]; LRRC59 (BioGRID) [PMID 34079125]; LRRK2 (IntAct) [PMID 31046837]; LYPD3 (BioGRID) [PMID 33961781]; MAB21L4 (BioGRID) [PMID 33961781]; MACROH2A1 (BioGRID) [PMID 33961781]; MAEA (IntAct/BioGRID) [PMID 28514442, 33961781]; MKLN1 (IntAct/BioGRID) [PMID 28514442, 33961781].
PIGT interacts with N4BP2L2 (IntAct/BioGRID) [PMID 28514442, 33961781]; NAGK (BioGRID) [PMID 33961781]; NCCRP1 (BioGRID) [PMID 33961781]; NCLN (BioGRID) [PMID 35271311]; NDRG2 (BioGRID) [PMID 33961781]; NR3C1 (BioGRID) [PMID 31182584]; NTRK1 (BioGRID) [PMID 25921289]; OS9 (BioGRID) [PMID 33961781]; OTULINL (BioGRID) [PMID 31056421]; P2RY6 (IntAct/BioGRID) [PMID 30833792]; PCDHB3 (BioGRID) [PMID 33961781]; PDIA4 (BioGRID) [PMID 34079125]; PIGK (IntAct/BioGRID/HPRD) [PMID 11483512, 12052837, 12582175, 12802054, 22939629, 26186194 and 2 more]; PIGS (IntAct/BioGRID/HPRD) [PMID 11483512, 12052837, 12802054, 22939629, 26496610, 28514442 and 1 more]; PIGU (IntAct/BioGRID/HPRD) [PMID 12802054, 22939629, 28514442, 33961781]; PKP3 (BioGRID) [PMID 33961781]; PLA2G4E (BioGRID) [PMID 33961781]; PLEKHA4 (BioGRID) [PMID 31091453]; PLS3 (BioGRID) [PMID 33961781]; POF1B (BioGRID) [PMID 33961781]; POGLUT1 (IntAct/BioGRID) [PMID 28514442, 33961781]; POMK (IntAct/BioGRID) [PMID 32707033]; PPIA (BioGRID) [PMID 33961781]; PPL (BioGRID) [PMID 33961781]; PPP2R5A (BioGRID) [PMID 33961781].
PIGT interacts with PPP2R5B (BioGRID) [PMID 33961781]; PPP2R5C (BioGRID) [PMID 33961781]; PPP2R5D (BioGRID) [PMID 33961781]; PRG2 (BioGRID) [PMID 33961781]; PRKN (BioGRID) [PMID 35256949, 35509820]; PRSS50 (BioGRID) [PMID 26186194, 33961781]; PSCA (BioGRID) [PMID 33961781]; PSMD10 (BioGRID) [PMID 33961781]; PYCARD (BioGRID) [PMID 33961781]; QDPR (BioGRID) [PMID 33961781]; RAB5A (BioGRID) [PMID 33961781]; RAB7A (BioGRID) [PMID 34432599]; RANBP10 (IntAct/BioGRID) [PMID 28514442, 33961781]; RANBP9 (IntAct/BioGRID) [PMID 28514442, 33961781]; RB1CC1 (BioGRID) [PMID 34226595]; RECQL4 (BioGRID) [PMID 29229926]; RHOA (BioGRID) [PMID 31871319]; RHOJ (BioGRID) [PMID 31871319]; RMND5A (IntAct/BioGRID) [PMID 28514442, 33961781]; RMND5B (IntAct/BioGRID) [PMID 28514442, 33961781]; RNF4 (BioGRID) [PMID 29180619]; RPN1 (BioGRID) [PMID 34079125]; S100A2 (BioGRID) [PMID 33961781]; S100A7 (BioGRID) [PMID 33961781]; S100A7A (BioGRID) [PMID 33961781].
PIGT interacts with S100A8 (BioGRID) [PMID 33961781]; S100A9 (BioGRID) [PMID 33961781]; SBSN (BioGRID) [PMID 33961781]; SDF2L1 (BioGRID) [PMID 33961781]; SDR9C7 (BioGRID) [PMID 33961781]; SEC61B (BioGRID) [PMID 34079125]; SERPINB13 (BioGRID) [PMID 33961781]; SERPINB2 (BioGRID) [PMID 33961781]; SERPINB3 (BioGRID) [PMID 33961781]; SERPINB4 (BioGRID) [PMID 33961781]; SERPINB7 (BioGRID) [PMID 33961781]; SFN (BioGRID) [PMID 33961781]; SGCA (BioGRID) [PMID 33961781]; SLC15A3 (IntAct/BioGRID) [PMID 30833792]; SPPL2B (BioGRID) [PMID 33961781]; STAT3 (BioGRID) [PMID 33961781]; STOM (IntAct/BioGRID) [PMID 27173435]; SULT2B1 (BioGRID) [PMID 33961781]; SYNE3 (BioGRID) [PMID 34079125]; TAF1 (BIND) [PMID 12808131]; TAX1BP1 (BioGRID) [PMID 33545068]; TCTN3 (IntAct/BioGRID) [PMID 26638075]; TF (BioGRID) [PMID 33961781]; TGM1 (BioGRID) [PMID 33961781]; TGM3 (BioGRID) [PMID 33961781].
PIGT interacts with TGOLN2 (BioGRID) [PMID 35696571]; THY1 (BioGRID) [PMID 33961781]; TIGAR (BioGRID) [PMID 33961781]; TJP2 (BioGRID) [PMID 33961781]; TMEM106B (BioGRID) [PMID 33545068]; TNIP1 (IntAct/BioGRID) [PMID 28514442, 33961781]; TOR1AIP1 (IntAct/BioGRID) [PMID 26496610]; TREX2 (BioGRID) [PMID 33961781]; TRIM25 (BioGRID) [PMID 29117863]; TRIM29 (BioGRID) [PMID 33961781]; TRIM67 (BioGRID) [PMID 36215168]; TSPAN15 (BioGRID) [PMID 33961781]; TSPAN8 (BioGRID) [PMID 33961781]; TUBA4A (HPRD) [PMID 12052837]; TUBB (HPRD) [PMID 12052837]; TYMP (BioGRID) [PMID 33961781]; UFL1 (BioGRID) [PMID 32807901]; UNC93B1 (IntAct/BioGRID) [PMID 30833792]; UPF3A (IntAct/HPRD) [PMID 16169070]; USP54 (IntAct/BioGRID) [PMID 28514442, 33961781]; VAPA (BioGRID) [PMID 34079125]; VAPB (BioGRID) [PMID 33961781]; VIRMA (BioGRID) [PMID 29507755]; WDR26 (IntAct/BioGRID) [PMID 28514442, 33961781]; ZMYND19 (IntAct/BioGRID) [PMID 28514442, 33961781].
PIGT interacts with ZNF185 (BioGRID) [PMID 33961781]; ZNF609 (IntAct/BioGRID) [PMID 28514442].
PIGT is in a complex with GPAA1 (IntAct/CORUM) [PMID 12802054, 14660601, 14681455, 32156170]; PIGK (IntAct/CORUM) [PMID 12802054, 14660601, 14681455, 32156170]; PIGS (IntAct/CORUM) [PMID 12802054, 14660601, 14681455, 32156170]; PIGU (IntAct/CORUM) [PMID 12802054, 14660601, 14681455, 32156170].